Organism: Danio rerio
Source: FishEnrichr library GO Biological Process 2018
Set type: genes annotated to a Gene Ontology biological process

Genes (15):
- ccnd1 (cyclin D1)
- ccnd2a (cyclin D2, a)
- ccnd2b (cyclin D2, b)
- ccnd3 (cyclin D3)
- cdc45 (CDC45 cell division cycle 45 homolog (S. cerevisiae))
- e2f7 (E2F transcription factor 7)
- pla2g4aa (phospholipase A2, group IVAa (cytosolic, calcium-dependent))
- pla2g4ab (phospholipase A2, group IVAb (cytosolic, calcium-dependent))
- psme1 (proteasome activator subunit 1)
- psme2 (proteasome activator subunit 2)
- psme3 (proteasome activator subunit 3)
- rb1 (retinoblastoma 1)
- rbl1 (retinoblastoma-like 1 (p107))
- rbl2 (retinoblastoma-like 2 (p130))
- si:ch211-152f23

Gene set: regulation of G1/S transition of mitotic cell cycle (GO:2000045)
